Phenotype: sensitive to caffeine and rapamycin
Species: Schizosaccharomyces pombe
Database: PomBase single-locus phenotype annotations
Description: A phenotype observed in the vegetative growth phase of the life cycle in which cells show increased sensitivity to a combination of caffeine and rapamycin. Cells stop growing (and may die) at concentrations of caffeine and rapamycin that allow wild type cells to grow.
Identifier: FYPO:0003110
Synonyms: hypersensitive to caffeine and rapamycin; sensitive to caffeine and rapamycin during vegetative growth; sensitive to caffeine and rapamycin in combination
Parent terms: is a increased sensitivity to chemical during vegetative growth

Genes whose perturbation gives this phenotype (1):
- fkh1 (FKBP-type peptidyl-prolyl cis-trans isomerase Fkh1): fkh1delta (deletion, cell growth assay) PMID:23551936
